Organism: Rattus norvegicus
Source: miEAA, GO Annotations indirect mature

microRNAs (2):
rno-miR-24-3p rno-miR-350

microRNA set: regulation of cytokine production involved in inflammatory response (GO:1900015)
